# Autophagy - animal (part 2 of 2)

Organism: Homo sapiens
Source: miEAA, KEGG mature

microRNAs, continued:
hsa-miR-21-5p, hsa-miR-92a-1-5p, hsa-miR-6134, hsa-miR-613, hsa-miR-4482-5p, hsa-miR-892b, hsa-miR-3121-3p, hsa-miR-3622b-3p, hsa-miR-4691-3p, hsa-miR-564, hsa-miR-5579-5p, hsa-miR-4501, hsa-miR-4690-3p, hsa-miR-3942-5p, hsa-miR-6891-3p, hsa-miR-95-5p, hsa-miR-3622a-3p, hsa-miR-1180-5p, hsa-miR-548au-5p, hsa-miR-1290, hsa-miR-5193, hsa-miR-372-3p, hsa-miR-6860, hsa-miR-8485, hsa-miR-4506,
hsa-miR-191-3p, hsa-miR-4649-3p, hsa-miR-6132, hsa-miR-30c-2-3p, hsa-miR-6081, hsa-miR-567, hsa-miR-4772-5p, hsa-miR-20a-3p, hsa-let-7d-5p, hsa-miR-4286, hsa-miR-595, hsa-miR-3149, hsa-miR-302a-3p, hsa-miR-548a-5p, hsa-miR-98-3p, hsa-miR-17-3p, hsa-miR-6515-3p, hsa-miR-4420, hsa-miR-7114-5p, hsa-miR-548s, hsa-miR-1179, hsa-miR-548as-3p, hsa-miR-7150, hsa-miR-9-3p, hsa-miR-125a-3p,
hsa-miR-542-3p, hsa-miR-148a-5p, hsa-miR-6865-3p, hsa-miR-200b-3p, hsa-miR-3929, hsa-miR-193a-3p, hsa-miR-6856-3p, hsa-miR-1973, hsa-miR-92b-3p, hsa-miR-542-5p, hsa-miR-4698, hsa-miR-3150a-3p, hsa-miR-6822-5p, hsa-miR-142-5p, hsa-miR-4644, hsa-miR-935, hsa-miR-4796-5p, hsa-miR-487a-3p, hsa-miR-3189-3p, hsa-miR-4659a-3p, hsa-miR-4505, hsa-miR-4776-3p, hsa-miR-873-5p, hsa-miR-6856-5p, hsa-miR-5688,
hsa-miR-5002-5p, hsa-miR-4676-5p, hsa-miR-548ao-3p, hsa-miR-504-3p, hsa-miR-624-5p, hsa-miR-4675, hsa-miR-5001-3p, hsa-miR-520a-3p, hsa-miR-4800-5p, hsa-miR-6807-3p, hsa-miR-6789-5p, hsa-miR-4524b-3p, hsa-miR-29b-1-5p, hsa-miR-920, hsa-miR-6853-3p, hsa-miR-7851-3p, hsa-miR-146b-3p, hsa-miR-6852-3p, hsa-miR-6743-5p, hsa-miR-644a, hsa-miR-4670-5p, hsa-miR-133a-3p, hsa-miR-1231, hsa-miR-624-3p, hsa-miR-23a-5p,
hsa-miR-5189-5p, hsa-miR-6828-5p, hsa-miR-3174, hsa-let-7a-5p, hsa-miR-769-5p, hsa-miR-4768-5p, hsa-miR-1-5p, hsa-miR-194-5p, hsa-miR-3921, hsa-miR-3180, hsa-miR-6858-5p, hsa-miR-7974, hsa-miR-6793-5p, hsa-miR-6874-3p, hsa-miR-6501-5p, hsa-miR-8062, hsa-miR-3620-3p, hsa-miR-4703-5p, hsa-miR-548at-5p, hsa-miR-196b-5p, hsa-miR-6867-3p, hsa-miR-3129-5p, hsa-miR-499a-3p, hsa-miR-520g-5p, hsa-miR-1911-3p,
hsa-miR-373-3p, hsa-miR-216b-3p, hsa-miR-148b-3p, hsa-miR-519a-3p, hsa-miR-4517, hsa-miR-4309, hsa-miR-374b-3p, hsa-miR-1295b-5p, hsa-miR-6746-3p, hsa-miR-5591-3p, hsa-miR-7-2-3p, hsa-miR-208b-3p, hsa-miR-4468, hsa-miR-6809-5p, hsa-miR-378b, hsa-miR-4508, hsa-miR-4641, hsa-miR-150-5p, hsa-miR-1287-5p, hsa-miR-629-5p, hsa-miR-10b-3p, hsa-miR-587, hsa-miR-6512-5p, hsa-miR-374c-3p, hsa-miR-3679-3p,
hsa-miR-539-5p, hsa-miR-1237-5p, hsa-miR-6803-5p, hsa-miR-4672, hsa-miR-450b-5p, hsa-miR-6729-5p, hsa-miR-6838-5p, hsa-miR-2392, hsa-miR-211-5p, hsa-miR-10b-5p, hsa-miR-589-3p, hsa-miR-548h-5p, hsa-miR-425-5p, hsa-miR-5186, hsa-miR-575, hsa-miR-3671, hsa-miR-1245b-3p, hsa-miR-6077, hsa-miR-4657, hsa-miR-6813-5p, hsa-miR-4708-5p, hsa-miR-6763-5p, hsa-miR-3978, hsa-miR-1225-3p, hsa-miR-939-3p,
hsa-miR-548ac, hsa-miR-5000-3p, hsa-miR-668-3p, hsa-miR-3686, hsa-miR-664b-3p, hsa-miR-3200-5p, hsa-miR-4777-5p, hsa-let-7f-5p, hsa-miR-888-3p, hsa-miR-6866-3p, hsa-miR-670-3p, hsa-miR-548ad-5p, hsa-miR-6727-3p, hsa-miR-7973, hsa-miR-1302, hsa-miR-578, hsa-miR-4527, hsa-miR-1238-3p, hsa-miR-377-3p, hsa-miR-6815-3p, hsa-miR-3689a-3p, hsa-miR-7110-3p, hsa-let-7a-3p, hsa-miR-6732-3p, hsa-miR-548p,
hsa-miR-577, hsa-miR-744-5p, hsa-miR-455-3p, hsa-miR-6749-3p, hsa-miR-6879-5p, hsa-miR-15b-3p, hsa-miR-6758-3p, hsa-miR-4804-5p, hsa-miR-301a-3p, hsa-miR-3689b-3p, hsa-miR-4762-3p, hsa-miR-411-5p, hsa-miR-4770, hsa-miR-3159, hsa-miR-569, hsa-miR-1915-3p, hsa-miR-6791-5p, hsa-miR-4323, hsa-miR-6745, hsa-miR-138-1-3p, hsa-miR-4261, hsa-miR-4795-3p, hsa-miR-6809-3p, hsa-miR-635, hsa-miR-519a-5p,
hsa-miR-30c-1-3p, hsa-miR-489-3p, hsa-miR-548f-3p, hsa-miR-496, hsa-miR-889-3p, hsa-miR-2682-3p, hsa-miR-3183, hsa-miR-6779-3p, hsa-miR-5187-3p, hsa-miR-96-3p, hsa-miR-221-3p, hsa-miR-8085, hsa-miR-212-5p, hsa-miR-4717-3p, hsa-miR-6792-5p, hsa-miR-1910-5p, hsa-miR-3688-3p, hsa-miR-762, hsa-miR-6827-5p, hsa-miR-520d-5p, hsa-miR-302f, hsa-miR-4262, hsa-miR-302d-3p, hsa-miR-6855-5p, hsa-miR-361-5p,
hsa-miR-6842-5p, hsa-miR-2277-3p, hsa-miR-6090, hsa-miR-664a-3p, hsa-miR-3661, hsa-miR-222-5p, hsa-miR-4680-3p, hsa-miR-6726-5p, hsa-miR-4724-5p, hsa-miR-1185-5p, hsa-miR-6881-5p, hsa-miR-4300, hsa-miR-3144-3p, hsa-miR-550a-3-5p, hsa-miR-4325, hsa-miR-4740-3p, hsa-miR-3691-3p, hsa-miR-6890-3p, hsa-miR-8084, hsa-miR-302a-5p, hsa-miR-448, hsa-miR-1470, hsa-miR-548a-3p, hsa-miR-374b-5p, hsa-miR-367-5p,
hsa-miR-4279, hsa-miR-7153-5p, hsa-miR-4518, hsa-miR-4709-5p, hsa-miR-361-3p, hsa-miR-199b-5p, hsa-miR-3680-3p, hsa-miR-342-5p, hsa-miR-302d-5p, hsa-miR-4524a-5p, hsa-miR-4282, hsa-miR-4640-5p, hsa-miR-675-3p, hsa-miR-6786-5p, hsa-miR-331-3p, hsa-miR-7157-5p, hsa-miR-615-3p, hsa-miR-302b-3p, hsa-miR-2355-3p, hsa-miR-30a-3p, hsa-miR-4662a-5p, hsa-let-7g-3p, hsa-miR-3649, hsa-miR-328-3p, hsa-miR-3685,
hsa-miR-6788-5p, hsa-miR-6079, hsa-miR-6738-3p, hsa-miR-4757-5p, hsa-miR-4463, hsa-miR-532-3p, hsa-miR-625-5p, hsa-miR-451b, hsa-miR-107, hsa-miR-96-5p, hsa-miR-6833-5p, hsa-miR-570-3p, hsa-miR-629-3p, hsa-miR-23a-3p, hsa-miR-519d-5p, hsa-miR-3922-5p, hsa-miR-330-3p, hsa-miR-29a-5p, hsa-miR-5094, hsa-miR-25-3p, hsa-miR-216a-5p, hsa-miR-4317, hsa-miR-1193, hsa-miR-520c-5p, hsa-miR-4707-3p,
hsa-miR-3927-3p, hsa-miR-148a-3p, hsa-miR-6869-5p, hsa-miR-4706, hsa-miR-490-5p, hsa-miR-126-5p, hsa-miR-182-5p, hsa-miR-618, hsa-miR-6508-3p, hsa-miR-5011-5p, hsa-miR-4728-5p, hsa-miR-376b-3p, hsa-miR-1265, hsa-miR-522-5p, hsa-miR-671-3p, hsa-miR-4666b, hsa-miR-6835-5p, hsa-miR-767-3p, hsa-miR-600, hsa-miR-5000-5p, hsa-miR-133a-5p, hsa-miR-7847-3p, hsa-miR-6719-3p, hsa-miR-339-5p, hsa-miR-3609,
hsa-miR-665, hsa-miR-216a-3p, hsa-miR-1229-3p, hsa-miR-6891-5p, hsa-miR-24-1-5p, hsa-miR-202-3p, hsa-miR-4786-5p, hsa-miR-6894-5p, hsa-miR-6868-5p, hsa-miR-421, hsa-miR-26a-5p, hsa-miR-6878-3p, hsa-miR-3621, hsa-miR-4639-3p, hsa-miR-5190, hsa-miR-642b-5p, hsa-miR-6873-5p, hsa-miR-6758-5p, hsa-miR-3940-3p, hsa-let-7c-5p, hsa-miR-122-5p, hsa-miR-4257, hsa-miR-1281, hsa-miR-4781-3p, hsa-miR-204-3p,
hsa-miR-6838-3p, hsa-miR-6516-5p, hsa-miR-6500-3p, hsa-miR-891b, hsa-miR-124-3p, hsa-miR-143-5p, hsa-miR-106a-3p, hsa-miR-1294, hsa-miR-6882-3p, hsa-miR-708-3p, hsa-miR-4632-5p, hsa-miR-2054, hsa-miR-378a-3p, hsa-miR-1976, hsa-miR-5571-3p, hsa-miR-3665, hsa-miR-548x-3p, hsa-miR-4769-3p, hsa-miR-4633-5p, hsa-miR-548l, hsa-miR-6504-5p, hsa-miR-4287, hsa-miR-6892-5p, hsa-miR-4700-3p, hsa-miR-3135b,
hsa-miR-759, hsa-miR-139-3p, hsa-miR-3154, hsa-miR-195-3p, hsa-let-7a-2-3p, hsa-miR-3920, hsa-miR-199a-3p, hsa-miR-3620-5p, hsa-miR-500b-3p, hsa-miR-520h, hsa-miR-212-3p, hsa-miR-302e, hsa-miR-8054, hsa-miR-511-3p, hsa-miR-6777-3p, hsa-miR-6515-5p, hsa-miR-877-3p, hsa-miR-3187-5p, hsa-miR-449b-5p, hsa-miR-4436a, hsa-miR-4276, hsa-miR-1289, hsa-miR-4802-3p, hsa-miR-6748-5p, hsa-miR-7151-3p,
hsa-miR-155-3p, hsa-miR-1271-5p, hsa-miR-631, hsa-miR-4733-3p, hsa-miR-4736, hsa-miR-4707-5p, hsa-miR-145-5p, hsa-miR-4509, hsa-miR-627-3p, hsa-miR-6753-3p, hsa-miR-1266-5p, hsa-miR-181a-2-3p, hsa-miR-216b-5p, hsa-miR-151a-5p, hsa-miR-5010-5p, hsa-miR-452-3p, hsa-miR-5590-5p, hsa-miR-320b, hsa-miR-671-5p, hsa-miR-365b-3p, hsa-miR-99b-5p, hsa-miR-561-5p, hsa-miR-199a-5p, hsa-miR-500a-5p, hsa-miR-1295b-3p,
hsa-miR-4713-5p, hsa-miR-4435, hsa-miR-409-3p, hsa-miR-548n, hsa-miR-5691, hsa-miR-493-5p, hsa-miR-579-3p, hsa-miR-6753-5p, hsa-miR-4504, hsa-miR-518c-5p, hsa-miR-431-3p, hsa-miR-651-3p, hsa-miR-7161-5p, hsa-miR-548az-5p, hsa-miR-30b-3p, hsa-miR-7160-3p, hsa-miR-4789-5p, hsa-miR-197-3p, hsa-miR-5585-3p, hsa-miR-4303, hsa-miR-3692-3p, hsa-miR-4656, hsa-miR-3134, hsa-miR-126-3p, hsa-miR-196b-3p,
hsa-miR-4655-5p, hsa-miR-4255, hsa-miR-548aj-3p, hsa-miR-4732-3p, hsa-miR-3646, hsa-miR-3928-3p, hsa-miR-6504-3p, hsa-miR-1249-5p, hsa-miR-7106-5p, hsa-miR-6747-3p, hsa-miR-3129-3p, hsa-miR-3191-5p, hsa-miR-3194-3p, hsa-miR-3919, hsa-miR-26b-5p, hsa-miR-1237-3p, hsa-miR-5100, hsa-miR-548ae-3p, hsa-miR-6830-5p, hsa-miR-3140-5p, hsa-miR-1343-3p, hsa-miR-5787, hsa-miR-32-5p, hsa-miR-4722-3p, hsa-miR-30d-3p,
hsa-let-7e-5p, hsa-miR-676-3p, hsa-miR-2276-3p, hsa-miR-3913-3p, hsa-miR-549a-3p, hsa-miR-188-5p, hsa-miR-550a-3p, hsa-miR-4457, hsa-miR-132-3p, hsa-miR-6739-3p, hsa-let-7f-1-3p, hsa-miR-4452, hsa-miR-8066, hsa-miR-1321, hsa-miR-628-5p, hsa-miR-7843-5p, hsa-miR-450a-2-3p, hsa-miR-128-3p, hsa-miR-4434, hsa-miR-585-5p, hsa-miR-6895-5p, hsa-miR-3689d, hsa-miR-6133, hsa-miR-297, hsa-miR-4271,
hsa-miR-604, hsa-miR-27b-3p, hsa-miR-6746-5p, hsa-miR-4456, hsa-miR-6821-3p, hsa-miR-6841-3p, hsa-miR-4423-3p, hsa-miR-3185, hsa-miR-4643, hsa-miR-519e-5p, hsa-miR-4699-5p, hsa-miR-3681-3p, hsa-miR-7845-5p, hsa-miR-345-3p, hsa-miR-4293, hsa-miR-6824-3p, hsa-miR-1262, hsa-miR-4778-5p, hsa-miR-4487, hsa-miR-1913, hsa-miR-6511a-5p, hsa-miR-224-3p, hsa-miR-449c-5p, hsa-miR-4474-5p, hsa-miR-6829-5p,
hsa-miR-548aa, hsa-miR-4464, hsa-miR-6781-5p, hsa-miR-190a-3p, hsa-miR-26b-3p, hsa-miR-3064-3p, hsa-miR-3177-5p, hsa-miR-3613-5p, hsa-miR-4725-5p, hsa-miR-219a-2-3p, hsa-miR-198, hsa-miR-548aw, hsa-miR-3936, hsa-miR-2467-3p, hsa-miR-4418, hsa-miR-369-3p, hsa-miR-548g-5p, hsa-miR-642a-3p, hsa-miR-6073, hsa-miR-340-5p, hsa-miR-30c-5p, hsa-miR-6866-5p, hsa-miR-29b-2-5p, hsa-miR-146a-5p, hsa-miR-6129,
hsa-miR-18b-5p, hsa-miR-541-5p, hsa-miR-4512, hsa-miR-1915-5p, hsa-miR-708-5p, hsa-miR-3187-3p, hsa-miR-6805-3p, hsa-miR-7156-3p, hsa-miR-4284, hsa-miR-4294, hsa-miR-4273, hsa-miR-214-5p, hsa-miR-205-5p, hsa-miR-371a-5p, hsa-miR-3153, hsa-miR-3619-5p, hsa-miR-7160-5p, hsa-miR-4539, hsa-miR-410-3p, hsa-miR-3658, hsa-miR-10a-3p, hsa-miR-1250-3p, hsa-miR-4480, hsa-miR-4295, hsa-miR-548u,
hsa-miR-3909, hsa-miR-626, hsa-miR-599, hsa-miR-550a-5p, hsa-miR-1233-5p, hsa-miR-593-3p, hsa-miR-7111-3p, hsa-miR-4326, hsa-miR-138-2-3p, hsa-miR-1293, hsa-miR-8087, hsa-miR-99a-5p, hsa-miR-1200, hsa-miR-3150b-3p, hsa-miR-6876-3p, hsa-miR-1912-3p, hsa-miR-6772-3p, hsa-miR-34b-5p, hsa-miR-5683, hsa-miR-4709-3p, hsa-miR-6879-3p, hsa-miR-362-3p, hsa-miR-503-5p, hsa-miR-541-3p, hsa-miR-559,
hsa-miR-3611, hsa-miR-6752-3p, hsa-miR-4535, hsa-miR-8073, hsa-miR-718, hsa-miR-548t-3p, hsa-miR-548d-3p, hsa-miR-3925-5p, hsa-miR-4668-3p, hsa-miR-6768-3p, hsa-miR-4694-3p, hsa-miR-654-3p, hsa-miR-375-3p, hsa-miR-3179, hsa-miR-2276-5p, hsa-miR-876-3p, hsa-miR-1255a, hsa-miR-3928-5p, hsa-miR-576-3p, hsa-miR-4662a-3p, hsa-miR-5685, hsa-miR-6734-3p, hsa-miR-3914, hsa-miR-4524b-5p, hsa-miR-520f-5p,
hsa-miR-6801-5p, hsa-miR-205-3p, hsa-miR-6881-3p, hsa-miR-3682-5p, hsa-miR-548ap-3p, hsa-miR-7152-3p, hsa-miR-7844-5p, hsa-miR-24-2-5p, hsa-miR-655-5p, hsa-miR-6778-3p, hsa-miR-4484, hsa-miR-3194-5p, hsa-miR-4659a-5p, hsa-miR-6780a-5p, hsa-miR-3616-3p, hsa-miR-8078, hsa-miR-6514-3p, hsa-miR-423-3p, hsa-miR-548o-5p, hsa-miR-382-5p, hsa-miR-6509-3p, hsa-miR-103a-3p, hsa-miR-8077, hsa-miR-6747-5p, hsa-miR-4753-5p,
hsa-miR-4695-3p, hsa-miR-3618, hsa-miR-6800-3p, hsa-miR-8057, hsa-miR-5680, hsa-miR-3941, hsa-miR-6861-5p, hsa-miR-1205, hsa-miR-4449, hsa-miR-4727-3p, hsa-miR-619-5p, hsa-miR-3667-5p, hsa-miR-6797-5p, hsa-miR-503-3p, hsa-miR-193b-5p, hsa-miR-6128, hsa-miR-4763-3p, hsa-miR-6864-5p, hsa-miR-553, hsa-miR-3924, hsa-miR-551b-5p, hsa-miR-4292, hsa-miR-185-3p, hsa-miR-299-5p, hsa-miR-544b,
hsa-miR-199b-3p, hsa-miR-944, hsa-miR-642b-3p, hsa-miR-4533, hsa-miR-3675-5p, hsa-miR-548ah-5p, hsa-miR-4711-5p, hsa-miR-27a-3p, hsa-miR-378h, hsa-miR-4488, hsa-miR-5692b, hsa-miR-3688-5p, hsa-miR-30b-5p, hsa-miR-143-3p, hsa-let-7g-5p, hsa-miR-1296-5p, hsa-miR-4254, hsa-miR-193b-3p, hsa-miR-502-5p, hsa-miR-4490, hsa-miR-4469, hsa-miR-3672, hsa-miR-548aj-5p, hsa-miR-4768-3p, hsa-miR-26a-1-3p,
hsa-miR-122b-3p, hsa-miR-4500, hsa-miR-6805-5p, hsa-miR-513a-5p, hsa-miR-5681a, hsa-miR-127-5p, hsa-miR-4485-5p, hsa-miR-363-3p, hsa-miR-1251-5p, hsa-miR-561-3p, hsa-miR-15a-3p, hsa-miR-6737-5p, hsa-miR-497-3p, hsa-miR-3974, hsa-miR-184, hsa-miR-5196-3p, hsa-miR-1276, hsa-miR-1264, hsa-miR-548t-5p, hsa-miR-6770-5p, hsa-miR-512-3p, hsa-miR-4679, hsa-miR-513b-3p, hsa-miR-6801-3p, hsa-miR-4772-3p,
hsa-miR-340-3p, hsa-miR-4719, hsa-miR-3614-5p, hsa-miR-892c-3p, hsa-miR-3915, hsa-miR-4313, hsa-miR-4498, hsa-miR-6730-5p, hsa-miR-4433b-5p, hsa-miR-1255b-2-3p, hsa-miR-4659b-5p, hsa-miR-6741-5p, hsa-miR-5589-3p, hsa-miR-5006-5p, hsa-miR-376c-3p, hsa-miR-6734-5p, hsa-miR-5087, hsa-miR-6853-5p, hsa-miR-3908, hsa-miR-3664-3p, hsa-miR-6808-3p, hsa-miR-6769b-3p, hsa-miR-4253, hsa-miR-196a-5p, hsa-miR-3666,
hsa-miR-548am-3p, hsa-miR-6716-5p, hsa-miR-34c-5p, hsa-miR-3190-5p, hsa-miR-449b-3p, hsa-miR-372-5p, hsa-miR-527, hsa-miR-153-3p, hsa-miR-6755-5p, hsa-miR-4495, hsa-miR-4665-5p, hsa-miR-5090, hsa-miR-2116-3p, hsa-miR-139-5p, hsa-miR-141-3p, hsa-miR-548aq-5p, hsa-miR-4710, hsa-miR-6759-5p, hsa-miR-455-5p, hsa-miR-8063, hsa-miR-1253, hsa-miR-362-5p, hsa-miR-299-3p, hsa-miR-4791, hsa-miR-130a-3p,
hsa-miR-3911, hsa-miR-6512-3p, hsa-miR-6825-5p, hsa-miR-6074, hsa-let-7b-5p, hsa-miR-191-5p, hsa-miR-652-5p, hsa-miR-186-3p, hsa-miR-4433a-5p, hsa-miR-320c, hsa-miR-200c-3p, hsa-miR-505-5p, hsa-miR-6721-5p, hsa-miR-6779-5p, hsa-miR-5703, hsa-miR-3667-3p, hsa-miR-6088, hsa-miR-218-1-3p, hsa-miR-4777-3p, hsa-miR-301b-3p, hsa-miR-1185-2-3p, hsa-miR-137-3p, hsa-miR-4436b-3p, hsa-miR-4446-3p, hsa-miR-4448,
hsa-miR-3192-5p, hsa-miR-544a, hsa-miR-514a-5p, hsa-miR-378i, hsa-miR-149-3p, hsa-miR-423-5p, hsa-miR-519b-5p, hsa-miR-484, hsa-miR-4723-5p, hsa-miR-495-3p, hsa-miR-8082, hsa-miR-4478, hsa-miR-140-3p, hsa-miR-3124-5p, hsa-miR-7850-5p, hsa-miR-4534, hsa-miR-192-5p, hsa-miR-520c-3p, hsa-miR-1271-3p, hsa-miR-4455, hsa-miR-545-3p, hsa-miR-382-3p, hsa-miR-4308, hsa-miR-6798-5p, hsa-miR-6808-5p,
hsa-miR-92a-3p, hsa-miR-486-5p, hsa-miR-3173-3p, hsa-miR-4513, hsa-miR-1827, hsa-miR-130b-3p, hsa-miR-224-5p, hsa-miR-891a-3p, hsa-miR-6806-3p, hsa-miR-6499-3p, hsa-miR-6872-3p, hsa-miR-1199-5p, hsa-miR-4692, hsa-miR-7849-3p, hsa-miR-6817-5p, hsa-miR-19a-3p, hsa-miR-6840-3p, hsa-miR-7108-5p, hsa-miR-4653-5p, hsa-miR-105-5p, hsa-miR-380-5p, hsa-miR-3943, hsa-miR-4499, hsa-miR-6790-3p, hsa-miR-6831-5p,
hsa-miR-6846-3p, hsa-miR-1468-3p, hsa-miR-3123, hsa-miR-487b-3p, hsa-miR-6732-5p, hsa-miR-6756-5p, hsa-miR-4723-3p, hsa-miR-6806-5p, hsa-miR-4516, hsa-miR-612, hsa-miR-3663-5p, hsa-miR-4758-3p, hsa-miR-4689, hsa-miR-519d-3p, hsa-miR-4686, hsa-miR-4436b-5p, hsa-miR-4306
